Organism: Homo sapiens
Source: ChEA3 tissue library, pancreas
Content: genes co-expressed with the factor in samples of this tissue

Co-expressed genes (300):
ASB7, ZBTB33, ZNF845, DDX6, PPM1B, ZBTB34, RMND5A, ZNF624, ZFAND4, CSNK1G3, ETV3, SMARCA5, AP4E1, MIER3, ZNF317, ZKSCAN2, EXOC6B, ZNF420, MTMR10, OBI1, ZSCAN29, ZNF770, KBTBD8, SCYL2, ZNF184,
OSBPL11, AGTPBP1, SAMTOR, ETAA1, CASP3, FHIP2A, DCLRE1A, ZNF354C, THAP12, TOP2B, RAP2A, GPBP1L1, SIN3A, ZNF256, RPS6KC1, RAP2C, ZFX, IPMK, ZSCAN20, SPAST, MARCHF7, RAB8B, WDFY1, RC3H2, PPP3R1,
NRAS, MTNAP1, ZBTB1, LYSMD3, ZNF45, PARG, BTRC, SLAIN1, USP12, MALT1, BACH1, ZMYM4, GABPA, RAPGEF6, UBXN2B, MFAP3, PRKD3, RAPGEF2, VCPIP1, FBXW11, PIK3CA, MAP3K7, COPS2, SPTY2D1, MSL2,
POLR2M, THAP9, TBCEL, CDK8, MAPK6, SCAF8, EXOC6, CGGBP1, BIRC2, ACAP2, TRAPPC11, GPATCH11, ABRAXAS2, DCUN1D1, CEP120, WAPL, FAM8A1, ZBTB44, GTF2E1, ZNF112, BLTP3B, SP3, CNOT6L, RANBP9, MEX3C,
RAB11FIP2, ZNF227, MIOS, MKLN1, CDV3, CTDSPL2, STAM, GTF2A1, ZNF518B, TCF12, PAN3, UBQLN1, PDIK1L, WDR48, ZNF510, FAM76B, TRUB1, AP1AR, PIKFYVE, RNF38, RBM12, ZSCAN23, MAP2K4, RIC1, COP1,
TRIM23, IFT70B, CLPX, PUM2, CCNT1, ZNF267, ZNF625-ZNF20, CARNMT1, CDC42, TMEM170B, TRIM37, SPOPL, STRBP, PPP6R3, EIF4EBP2, ZBTB6, FUBP1, RDX, HMGN4, PTP4A2, ATF2, ZNF143, TBC1D23, STRN, ZSCAN12,
CRKL, HNRNPK, KAT14, PIK3CB, USP7, GXYLT1, SDE2, RBBP5, RP11-373F14.1, ZNF484, FAM199X, G3BP2, ZNRF2, RP11-432M8.21, ZNF107, MAP3K1, WASF3, CCNJ, WDR47, EXOC2, XPO4, URI1, MED13L, EPM2A, MBTD1,
RBM27, CDY15P, CDY8P, ZNF254, OSBPL8, ZBTB39, TADA1, RBMXL1, ZFR, XKRYP4, XKRYP5, SIRT1, RPL22P5, DYRK1A, RP2, USP47, NCOA2, ANKRD40, MFAP1, RP11-380N8.6, OPA1, EIF4E3, VAMP3, TMCC1, REXO1L9P,
LANCL1, EPS15, MOB1A, SNX30, ANKRD13C, TASOR, RYBP, LRRC8B, RP11-255H23.2, RPL4, ZRANB1, AL109923.1, SLAIN2, MTM1, CCDC117, IGLV3-30, BZW1P2, ZNF146, SENP1, HNRNPC, SHLD2, CDK17, EFL1, RP11-548K12.11, STAG1,
EIF3E, CTC-360J11.6, NMD3, RBMY1KP, CDC42SE2, C21orf91, FBXW2, IGHVII-53-1, KLHL5, TSPY18P, TSPY19P, EIF4B, DDX20, IREB2, POLR2B, OR2C3, OR5J7P, TOMM22P1, CCSAP, RNF2, SBNO1, RP11-726G23.11, LRP12, LIN54, ZDHHC20,
HSFY6P, MED13, SRP72, OFD1P11Y, AAGAB, RP11-379J13.1, ELOCP13, RP11-417P24.1, SMARCE1, CHIC1, MAPK8, IGHVII-33-1, RAB12, CTC-233O10.1, KIAA0232, METTL14, RP11-401E14.3, ZNF436, VPS54, RP11-32B5.4, IGHV3-32, LSM14A, ZNF180, DNAJC19P3, TRAPPC8,
VAMP7, IGKV2-38, RPL31P53, TAF13, KB-1582A10.2, CTD-2127O16.2, RP11-586K12.5, LCE3B, RP11-529J17.5, ELOCP4, REXO1L11P, ACTR8, MTND3P24, NDUFB4P7, RP11-24P24.1, RP1-321E8.4, RP11-331O9.2, DHX15, TSPY21P, IGKV2-14, IGKV2OR2-7, IGKV2OR2-7D, IGKV2-23, QKI, RP11-356K22.1

Transcription factor: HMG20A (high mobility group 20A)
